# positive regulation of ATP biosynthetic process

Organism: Gallus gallus
Source: Gene Ontology annotations
Aspect: biological process
Evidence codes: IEA electronic annotation

Any process that activates or increases the frequency, rate or extent of ATP biosynthetic process.

Genes annotated directly (1):
- PID1 (phosphotyrosine interaction domain containing 1): involved in, IEA

Identifier: GO:2001171
Synonyms: positive regulation of ATP anabolism; positive regulation of ATP biosynthesis; positive regulation of ATP formation; positive regulation of ATP synthesis
Parent terms: is a positive regulation of purine nucleotide biosynthetic process; is a positive regulation of ATP metabolic process; is a regulation of ATP biosynthetic process
Regulates: positively regulates ATP biosynthetic process
